Relations of Homo sapiens ICOSLG in curated interaction databases, through Pathway Commons

ICOSLG interacts with ALG11 (BioGRID) [PMID 33961781]; AMFR (BioGRID) [PMID 33961781]; AXL (BioGRID) [PMID 33961781]; C2CD2L (IntAct/BioGRID) [PMID 28514442, 33961781]; CLCN3 (BioGRID) [PMID 33961781]; GET4 (BioGRID) [PMID 33961781]; GTF2H3 (BioGRID) [PMID 33961781]; ICOS (IntAct/BioGRID/HPRD) [PMID 10657606, 11023515, 11956294, 16951355, 28514442]; LGALS1 (IntAct/BioGRID) [PMID 28514442, 33961781]; MAN1B1 (BioGRID) [PMID 33961781]; ORC4 (BioGRID) [PMID 33961781]; PDZD8 (BioGRID) [PMID 33961781]; PREB (IntAct/BioGRID) [PMID 28514442, 33961781]; PTPRD (IntAct/BioGRID) [PMID 28514442, 33961781]; RETSAT (BioGRID) [PMID 33961781]; TMEM131L (BioGRID) [PMID 33961781]; UPK3BL1 (IntAct/BioGRID) [PMID 28514442, 33961781]; VIRMA (BioGRID) [PMID 29507755]; ZDHHC6 (IntAct/BioGRID) [PMID 28514442].